# mannose-ethanolamine phosphotransferase activity

Organism: Macaca mulatta
Source: Gene Ontology annotations
Aspect: molecular function
Evidence codes: IBA biological aspect of ancestor; IEA electronic annotation

Catalysis of the transfer of ethanolamine phosphate to a mannose residue in the GPI lipid precursor.

Genes annotated directly (3):
- PIGO (phosphatidylinositol glycan anchor biosynthesis class O): enables, IEA; IBA
- PIGN (phosphatidylinositol glycan anchor biosynthesis class N): enables, IEA; IBA
- PIGG (phosphatidylinositol glycan anchor biosynthesis class G): enables, IEA; IBA

Identifier: GO:0051377
Synonyms: addition of ethanolamine phosphate to mannose of GPI precursor; EtN-P transferase activity
Parent terms: is a phosphotransferase activity, for other substituted phosphate groups
